Organism: Drosophila melanogaster
Source: FlyBase phenotype annotations (phenotypic class, or the anatomical structure affected)

Genes whose perturbation gives this phenotype (1):
- Egfr (Epidermal growth factor receptor): Egfr<f7> PMID:28306127; Egfr<top-CA> PMID:28306127

Phenotype: spiracular histoblast nest abdominal 6
Histoblast nest of abdominal segment 6. It forms an attachment between the epidermis and the spiracle in the larva (Hartenstein, 1993) and generates the spiracle and perispiracular epidermis of the adult during metamorphosis (Ninov et al., 2007).
Identifier: FBbt:00001832
Parent terms: is a spiracular histoblast nest abdominal; part of larval abdominal segment 6
